muscle tendon junction
Gallus gallus, Gene Ontology annotations

A cell-substrate junction found at the terminal anchorage site of skeletal muscle cells to tendons.

Identifier: GO:0005927
Synonyms: myotendinous junction
Parent terms: is a cell-substrate junction
Aspect: cellular component
Evidence codes: IBA biological aspect of ancestor; IDA direct assay; IEA electronic annotation

Genes annotated directly (4):
- NRAP (nebulin-related anchoring protein): located in, IEA
- SMPX (small muscle protein X): is active in, IBA | located in, IEA
- HMCN1 (hemicentin 1): located in, IEA
- VCL (vinculin): located in, IDA (part of latissimus dorsi muscle; part of muscle cell) PMID:3924918
